# PMC5819162-12864 2018 4533 MOESM10 ESM.xlsx-HER2-Positive Genes ERBB2

Organism: Homo sapiens
Source: Enrichr library Rummagene kinases
Set type: gene sets mined from supplementary tables of open-access papers
Resource: https://rummagene.com/

Genes (20):
- CSMD3 (CUB and Sushi multiple domains 3)
- TRPA1 (transient receptor potential cation channel subfamily A member 1)
- KRTAP4-3 (keratin associated protein 4-3)
- KPNA7 (karyopherin subunit alpha 7)
- CTNND1 (catenin delta 1)
- METTL27 (methyltransferase like 27)
- MRPL48 (mitochondrial ribosomal protein L48)
- RDH10 (retinol dehydrogenase 10)
- DIO1 (iodothyronine deiodinase 1)
- KRTAP4-5 (keratin associated protein 4-5)
- EIF4A3 (eukaryotic translation initiation factor 4A3)
- TACC2 (transforming acidic coiled-coil containing protein 2)
- CALN1 (calneuron 1)
- SAMD12 (sterile alpha motif domain containing 12)
- MED30 (mediator complex subunit 30)
- TDRD1 (tudor domain containing 1)
- ZNF575 (zinc finger protein 575)
- GNB2 (G protein subunit beta 2)
- EIF3H (eukaryotic translation initiation factor 3 subunit H)
- KRTAP4-11 (keratin associated protein 4-11)

Study: PMC5819162
